Organism: Homo sapiens
Source: GenCC gene-disease validity submissions

Genes (1):
- ASPN (asporin): limited (autosomal dominant, PanelApp Australia) PMID:25689697

Disease: osteoarthritis susceptibility 3
Identifier: MONDO:0011923
